CEP55 (Homo sapiens): relations recorded in curated interaction databases

CEP55 interacts with ACTA1 (BioGRID) [PMID 25659891]; AIRIM (IntAct/BioGRID) [PMID 25416956, 30886144, 32296183]; AKAP9 (BioGRID/HPRD) [PMID 16198290]; AMOT (BioGRID) [PMID 34079125]; ANKS3 (BioGRID) [PMID 33961781]; ANLN (BioGRID) [PMID 31586073]; ANXA11 (IntAct/BioGRID) [PMID 25416956, 25910212, 31515488, 32296183]; AP2B1 (BioGRID) [PMID 34079125]; ARHGEF15 (IntAct/BioGRID) [PMID 25416956, 26871637, 32296183]; ARHGEF16 (IntAct) [PMID 30886144]; ATG16L1 (BioGRID) [PMID 37689310]; AURKA (BioGRID) [PMID 23443559]; BAG4 (BioGRID) [PMID 34133714]; BAG6 (IntAct/BioGRID) [PMID 26496610]; BAP1 (BioGRID) [PMID 35446349]; BICD1 (BioGRID) [PMID 28718761]; BICD2 (BioGRID) [PMID 28718761]; BORCS6 (IntAct/BioGRID) [PMID 26186194, 28514442, 34079125]; BRK1 (BioGRID) [PMID 33961781]; BSPRY (IntAct/BioGRID) [PMID 28514442, 33961781]; BTF3 (BioGRID) [PMID 33644029]; BTRC (BioGRID) [PMID 25900982]; C1orf216 (IntAct/BioGRID) [PMID 32296183]; CALCOCO2 (IntAct/BioGRID) [PMID 28514442, 33961781]; CARF (IntAct) [PMID 32814053].
CEP55 interacts with CAV1 (BioGRID) [PMID 34079125]; CBARP (BioGRID) [PMID 33961781]; CBY2 (IntAct/BioGRID) [PMID 32296183]; CCBE1 (IntAct/BioGRID) [PMID 25416956, 32296183]; CCDC120 (IntAct/BioGRID) [PMID 32296183]; CCDC14 (BioGRID) [PMID 24613305, 34079125]; CCDC183 (IntAct/BioGRID) [PMID 26186194, 28514442, 33961781]; CCDC6 (IntAct/BioGRID) [PMID 28514442, 33961781]; CCHCR1 (IntAct/BioGRID) [PMID 25416956, 29892012, 32296183]; CCNF (BioGRID) [PMID 36114006]; CDC37 (IntAct/BioGRID) [PMID 32296183]; CDC42 (BioGRID) [PMID 31871319]; CDC45 (IntAct/BioGRID) [PMID 25416956, 31515488, 32296183]; CDK1 (BioGRID/HPRD) [PMID 16198290]; CDSN (IntAct/BioGRID) [PMID 25416956, 31515488]; CEBPB (IntAct) [PMID 35044719]; CENPJ (BioGRID) [PMID 24613305]; CEP120 (IntAct/BioGRID) [PMID 26638075]; CEP128 (IntAct/BioGRID) [PMID 26638075]; CEP135 (IntAct/BioGRID) [PMID 26638075, 34079125]; CEP162 (IntAct/BioGRID) [PMID 26638075]; CEP57L1 (IntAct/BioGRID) [PMID 21516116, 25416956]; CEP63 (IntAct/BioGRID) [PMID 26638075]; CEP76 (BioGRID) [PMID 23443559]; CEP89 (IntAct/BioGRID) [PMID 26638075].
CEP55 interacts with CFTR (IntAct) [PMID 35156780, 36012204]; CHERP (BioGRID) [PMID 25659891]; CHMP4B (BioGRID) [PMID 31586073]; CKAP2 (BioGRID) [PMID 35271311]; CLUAP1 (BioGRID) [PMID 29615496]; COL8A1 (IntAct/BioGRID) [PMID 32296183]; COPE (BioGRID) [PMID 35271311]; COPS5 (BioGRID) [PMID 31950832]; CPSF7 (BioGRID) [PMID 34133714]; CTNNA1 (BioGRID) [PMID 37381005]; CUL3 (BioGRID) [PMID 35563538]; DBN1 (BioGRID) [PMID 25659891]; DCTN1 (BioGRID) [PMID 34079125]; DCTN2 (BioGRID) [PMID 34079125]; DNAJA2 (BioGRID) [PMID 33957083]; DNM2 (IntAct) [PMID 32814053]; DTNB (IntAct/BioGRID) [PMID 25416956, 32296183]; DYRK1A (BioGRID) [PMID 30979931]; ECSIT (IntAct/BioGRID) [PMID 21163940]; ECT2 (BioGRID) [PMID 31586073]; EIF1AD (IntAct/BioGRID) [PMID 25416956, 31515488]; EMG1 (IntAct) [PMID 31515488]; ENKD1 (IntAct/BioGRID) [PMID 32296183]; ENTHD1 (BioGRID) [PMID 33961781]; ESR1 (IntAct/BioGRID) [PMID 31527615].
CEP55 interacts with ESS2 (BioGRID) [PMID 34133714]; EWSR1 (BioGRID) [PMID 24999758]; EXOSC5 (BioGRID) [PMID 34133714]; FAM161B (IntAct/BioGRID) [PMID 32296183]; FAM167A (IntAct/BioGRID) [PMID 28514442, 33961781]; FAM184A (BioGRID) [PMID 33957083]; FAM90A1 (IntAct/BioGRID) [PMID 25416956, 32296183]; FBF1 (IntAct/BioGRID) [PMID 25416956]; FER (BioGRID) [PMID 36736316]; FGFR4 (IntAct/BioGRID) [PMID 35384245]; FLOT1 (BioGRID) [PMID 34079125]; FXR2 (IntAct/BioGRID) [PMID 25416956]; GARRE1 (BioGRID) [PMID 29395067]; GDAP1 (IntAct) [PMID 32814053]; GOLGA1 (BioGRID) [PMID 34079125]; GOLGA2 (IntAct/BioGRID) [PMID 27107012]; GOLGA8DP (IntAct/BioGRID) [PMID 25416956]; GRAMD1B (IntAct/BioGRID) [PMID 28514442, 33961781]; HAUS1 (IntAct/BioGRID) [PMID 25416956, 27107012]; HECW2 (BioGRID) [PMID 24163370]; HGS (IntAct/BioGRID/HPRD) [PMID 17853893, 30886144, 32296183]; HNRNPA0 (BioGRID) [PMID 34133714]; HOOK2 (IntAct) [PMID 34882091]; HOOK3 (BioGRID) [PMID 28718761]; HSF2BP (IntAct/BioGRID) [PMID 32296183].
CEP55 interacts with HSPE1-MOB4 (BioGRID) [PMID 25659891]; HTT (IntAct) [PMID 32814053]; IFITM3 (BioGRID) [PMID 34709727]; KANK2 (IntAct/BioGRID) [PMID 32296183]; KCNK3 (IntAct) [PMID 36012204]; KIAA0753 (IntAct/BioGRID) [PMID 24613305, 26638075]; KIF14 (BioGRID) [PMID 31586073]; KIF23 (IntAct/BioGRID) [PMID 26496610, 31586073]; KIFC3 (IntAct/BioGRID) [PMID 25416956, 32296183]; KLF11 (IntAct) [PMID 32814053]; KPNB1 (IntAct/BioGRID) [PMID 26496610]; KRAS (BioGRID) [PMID 34079125]; KRT18 (BioGRID) [PMID 34079125]; KRT19 (BioGRID) [PMID 34079125]; KRT27 (BioGRID) [PMID 33961781]; KRT31 (BioGRID) [PMID 34133714]; KRT38 (BioGRID) [PMID 33961781]; KRT8 (BioGRID) [PMID 34079125]; KXD1 (BioGRID) [PMID 33961781]; LAMTOR1 (BioGRID) [PMID 34079125]; LATS1 (BioGRID) [PMID 34079125]; LCK (BioGRID) [PMID 34079125]; LENG1 (BioGRID) [PMID 34133714]; LGALS3BP (BioGRID) [PMID 23443559]; LGALS4 (IntAct/BioGRID) [PMID 32296183].
CEP55 interacts with LIMA1 (BioGRID) [PMID 25659891]; LRRC23 (IntAct/BioGRID) [PMID 32296183]; MAPK1 (HPRD) [PMID 16198290]; MAPK1IP1L (IntAct/BioGRID) [PMID 25416956]; MAPK6 (BioGRID) [PMID 26972000]; MAPRE1 (BioGRID) [PMID 35271311]; MAPRE3 (BioGRID) [PMID 34079125]; MED4 (IntAct/BioGRID) [PMID 25281560]; MFAP1 (IntAct/BioGRID) [PMID 25416956, 32296183]; MIA2 (IntAct/BioGRID) [PMID 28514442, 33961781]; MIA3 (IntAct/BioGRID) [PMID 25416956]; MIB1 (BioGRID) [PMID 31462741]; MIF (BioGRID) [PMID 35271311]; MORF4L2 (IntAct/BioGRID) [PMID 25416956, 32296183]; MTMR3 (BioGRID) [PMID 25659891]; MTMR4 (IntAct/BioGRID) [PMID 25659891, 27432908, 27880917, 28675297, 33961781]; MVB12A (BioGRID) [PMID 17853893, 33961781, 35271311]; MYC (IntAct) [PMID 21150319]; NBR1 (BioGRID) [PMID 21909099]; NDC80 (BioGRID) [PMID 34079125]; NDEL1 (BioGRID) [PMID 30217970]; NEURL4 (IntAct) [PMID 29426014]; NIN (BioGRID) [PMID 28718761]; NINL (IntAct/BioGRID) [PMID 26638075, 28718761]; NOS3 (BioGRID) [PMID 21163940].
CEP55 interacts with NTAQ1 (IntAct/BioGRID) [PMID 27107012, 32296183]; NXF1 (BioGRID) [PMID 34133714]; ODAD1 (BioGRID) [PMID 33961781]; ODF2 (IntAct/BioGRID) [PMID 26638075]; OFD1 (IntAct/BioGRID) [PMID 26638075]; OGT (BioGRID) [PMID 32994395]; PCM1 (IntAct/BioGRID) [PMID 26638075, 34079125]; PCNT (BioGRID/HPRD) [PMID 16198290, 34079125]; PDCD6 (DIP) [PMID 18940611]; PDCD6IP (IntAct/DIP/BioGRID/HPRD) [PMID 17556548, 17853893, 18940611, 18948538, 20176808, 25416956 and 4 more]; PEF1 (IntAct/BioGRID) [PMID 25416956, 32296183]; PEX14 (BioGRID) [PMID 34079125]; PIK3R4 (IntAct/BioGRID) [PMID 30021884]; PIN1 (IntAct/BioGRID) [PMID 25416956]; PLEKHA4 (BioGRID) [PMID 31091453]; PLEKHG6 (IntAct/BioGRID) [PMID 25416956, 31515488, 32296183]; PLK1 (BioGRID/HPRD) [PMID 16198290]; POLM (IntAct/BioGRID) [PMID 25416956, 31515488, 32296183]; POM121 (IntAct/BioGRID/HPRD) [PMID 16189514]; POM121C (BioGRID/HPRD) [PMID 16189514]; PPP1R13L (BioGRID) [PMID 29743530]; PPP1R16B (IntAct/BioGRID) [PMID 25416956, 27107012]; PPP1R3A (BioGRID) [PMID 29743530]; PRKN (BioGRID) [PMID 24244333, 35509820]; PRPF6 (BioGRID) [PMID 34133714].
CEP55 interacts with PSEN2 (BioGRID) [PMID 21163940]; PSMC2 (BioGRID) [PMID 30217970]; PTBP3 (IntAct) [PMID 22575643]; PTPN23 (IntAct/BioGRID) [PMID 25416956]; PWWP3A (IntAct/BioGRID) [PMID 25416956]; RAB3D (IntAct/BioGRID) [PMID 21163940]; RAC1 (BioGRID) [PMID 31871319]; RAC3 (BioGRID) [PMID 31871319]; RALA (IntAct/BioGRID) [PMID 26496610]; RBM14 (BioGRID) [PMID 30217970]; RBM17 (IntAct/BioGRID) [PMID 25416956, 31515488, 32296183]; RBM22 (IntAct/BioGRID) [PMID 25416956, 32296183, 34133714]; RBM42 (BioGRID) [PMID 34133714]; RBPMS (BioGRID) [PMID 34133714]; RCOR3 (IntAct/BioGRID) [PMID 25416956]; RET (BioGRID) [PMID 26638075, 34079125]; RHOA (BioGRID) [PMID 31871319]; RHOB (BioGRID) [PMID 31871319, 34079125]; RHOF (BioGRID) [PMID 31871319]; RHOG (BioGRID) [PMID 31871319]; RHOH (BioGRID) [PMID 31871319]; RHOJ (BioGRID) [PMID 31871319]; RHOQ (BioGRID) [PMID 31871319]; RIN3 (IntAct/BioGRID) [PMID 32552912]; RNF32 (BioGRID) [PMID 21163940].
CEP55 interacts with RNF43 (BioGRID) [PMID 34702444]; ROR1 (IntAct/BioGRID) [PMID 35384245]; RRBP1 (IntAct/BioGRID) [PMID 30021884]; SDCBP (IntAct/BioGRID) [PMID 25416956, 32296183]; SEPTIN10 (BioGRID) [PMID 34079125]; SF1 (BioGRID) [PMID 34133714]; SFPQ (BioGRID) [PMID 34133714]; SNRPB (IntAct/BioGRID) [PMID 25416956]; SNRPN (BioGRID) [PMID 34133714]; SNW1 (IntAct/BioGRID) [PMID 25416956, 34133714]; SOD1 (IntAct/BioGRID) [PMID 26496610]; SPICE1 (IntAct/BioGRID) [PMID 26638075]; SRC (BioGRID) [PMID 33961781]; SS18L1 (IntAct/BioGRID) [PMID 32296183]; SSX2IP (IntAct/BioGRID) [PMID 25416956, 26638075]; STAU1 (BioGRID) [PMID 36232890]; SUPT5H (IntAct/BioGRID) [PMID 27107012]; SYNC (IntAct/BioGRID) [PMID 28514442, 33961781]; SYNCRIP (IntAct/BioGRID) [PMID 26496610]; SYNE3 (BioGRID) [PMID 34079125]; TACC3 (IntAct/BioGRID) [PMID 27107012, 33961781]; TAF15 (BioGRID) [PMID 25659891]; TCL1A (IntAct/BioGRID) [PMID 25416956, 27107012]; TEAD4 (IntAct/BioGRID) [PMID 21516116, 25416956, 31515488, 32296183]; TEKT4 (BioGRID) [PMID 26186194, 33961781].
CEP55 interacts with TEX11 (BioGRID) [PMID 30217970]; TEX14 (IntAct/BioGRID) [PMID 20176808, 32707033, 37100772]; TFG (IntAct/BioGRID) [PMID 25416956, 32296183]; TFIP11 (BioGRID) [PMID 34133714]; TJP2 (BioGRID) [PMID 34079125]; TLE2 (BioGRID) [PMID 37689310]; TMEM132A (IntAct/BioGRID) [PMID 26496610]; TNRC6B (BioGRID) [PMID 29395067]; TNRC6C (BioGRID) [PMID 29395067]; TOR1A (IntAct) [PMID 32814053]; TP53 (BioGRID) [PMID 23443559]; TP53BP2 (BioGRID) [PMID 32296183]; TPP1 (IntAct) [PMID 32814053]; TRAPPC12 (IntAct/BioGRID) [PMID 26186194, 28514442, 33961781]; TRIM36 (BioGRID) [PMID 34079125]; TRIM67 (BioGRID) [PMID 36215168]; TSC22D3 (IntAct/BioGRID) [PMID 28514442, 33961781]; TSG101 (IntAct/BioGRID/HPRD) [PMID 16189514, 17556548, 17853893, 18948538, 19549727, 20176808 and 7 more]; TUBG1 (IntAct) [PMID 17853893]; TUBGCP3 (BioGRID) [PMID 23443559]; UBC (BioGRID) [PMID 28190767, 31605944]; UBE2O (BioGRID) [PMID 36273042]; UBQLN2 (BioGRID) [PMID 33277362]; USP9X (BioGRID) [PMID 28620049]; VCP (BioGRID) [PMID 23383273, 23443559].
CEP55 interacts with VIRMA (BioGRID) [PMID 29507755]; VPS28 (IntAct/BioGRID/HPRD) [PMID 17853893, 35271311]; VPS33A (BioGRID) [PMID 29778605]; VPS37B (IntAct/BioGRID/HPRD) [PMID 17853893, 25659891, 33961781, 35271311]; VPS37C (IntAct/BioGRID/HPRD) [PMID 17853893, 25416956, 32296183]; VPS37D (IntAct/BioGRID/HPRD) [PMID 17853893]; WASHC1 (BioGRID) [PMID 32296183]; WASHC3 (IntAct/BioGRID) [PMID 25416956, 31515488, 32296183]; WDR5 (BioGRID) [PMID 25666610]; WHAMMP3 (BioGRID) [PMID 33961781]; XPO1 (BioGRID) [PMID 26673895]; YWHAB (BioGRID) [PMID 35271311]; YWHAE (BioGRID) [PMID 35271311]; YWHAG (BioGRID) [PMID 35271311]; ZNF48 (IntAct/BioGRID) [PMID 32296183]; ZNHIT3 (BioGRID) [PMID 35831314].
CEP55 is in a complex with PPP1R13L (CORUM) [PMID 29743530].